# HELLS

Organism: Homo sapiens
Source: miEAA, miRTarBase mature

microRNAs (11):
hsa-let-7b-5p, hsa-miR-124-3p, hsa-miR-138-2-3p, hsa-miR-193b-3p, hsa-miR-205-3p, hsa-miR-607, hsa-miR-615-3p, hsa-miR-6895-3p, hsa-miR-7-5p, hsa-miR-769-5p, hsa-miR-877-3p
